# biotin transmembrane transporter activity

Organism: Saccharomyces cerevisiae S288C
Source: Gene Ontology annotations
Aspect: molecular function
Evidence codes: IDA direct assay

Enables the transfer of biotin from one side of a membrane to the other. Biotin is cis-tetrahydro-2-oxothieno(3,4-d)imidazoline-4-valeric acid; the (+) enantiomer is very widely distributed in cells and serves as a carrier in a number of enzymatic beta-carboxylation reactions.

Genes annotated directly (1):
- VHT1 (Vht1p): enables, IDA PMID:10373489

Identifier: GO:0015225
Parent terms: is a monocarboxylic acid transmembrane transporter activity; is a vitamin transmembrane transporter activity; is a sulfur compound transmembrane transporter activity
